Organism: Mus musculus
Source: Enrichr library MGI Mammalian Phenotype 2017
Set type: genes associated with a phenotype

Genes (12):
Ccr7 Ltbr Jak3 Nfkb2 Nkx2-3 Sgpl1 Tnfrsf13b HLA-DQB1 Tcirg1 Il2rb Lat Lta

Gene list: MP:0002358 abnormal spleen periarteriolar lymphoid sheath morphology
